mir-221
Gallus gallus, miEAA, miRBase Family precursor

microRNAs (3):
gga-mir-221, gga-mir-222a, gga-mir-222b
